Relations of Homo sapiens NABP1 in curated interaction databases, through Pathway Commons

NABP1 interacts with AGGF1 (IntAct/BioGRID) [PMID 26496610]; ASTE1 (IntAct/BioGRID) [PMID 26496610]; COPS3 (IntAct/BioGRID) [PMID 32296183]; DDX39A (BioGRID) [PMID 32393512]; ELAVL1 (BioGRID) [PMID 19322201]; GOLT1B (IntAct/BioGRID) [PMID 26496610]; INIP (IntAct/BioGRID) [PMID 19683501, 26496610]; INTS11 (IntAct/BioGRID) [PMID 26496610]; INTS3 (IntAct/BioGRID) [PMID 19683501, 20133760, 26496610]; INTS5 (BioGRID) [PMID 20133760]; INTS6 (IntAct/BioGRID) [PMID 26496610]; KHDRBS2 (IntAct/BioGRID) [PMID 25416956]; MKRN3 (IntAct/BioGRID) [PMID 25416956]; POLR2A (IntAct/BioGRID) [PMID 26496610]; PPP2R1A (IntAct/BioGRID) [PMID 26496610]; PURB (IntAct/BioGRID) [PMID 32296183]; QKI (IntAct/BioGRID) [PMID 25416956]; RBMX (IntAct/BioGRID) [PMID 25416956, 32296183]; REL (IntAct/BioGRID) [PMID 32296183]; SSBP2 (BioGRID) [PMID 19759019]; TFCP2 (IntAct/BioGRID) [PMID 25416956]; TP53 (IntAct/BioGRID) [PMID 25402006]; TRIM7 (IntAct/BioGRID) [PMID 32296183]; XPO1 (IntAct/BioGRID) [PMID 26496610].
NABP1 is in a complex with INIP (IntAct) [PMID 14681455, 19605351, 19683501, 24630995]; INTS3 (IntAct) [PMID 14681455, 19605351, 19683501, 24630995].